# Free Sialic Acid Storage Disease

Organism: Rattus norvegicus
Source: Rat Genome Database disease ontology annotations
Evidence codes: ISO sequence orthology

Genes annotated directly (1):
- Slc17a5 (solute carrier family 17 member 5): ISO from ClinVar PMID:10581036

Identifier: DOID:9000742
Synonyms: N-acetylneuraminic acid (NANA) storage disease (NSD)
Parent terms: is a sialuria
